Hydrogenovibrio crunogenus XCL-2: curated Gene Ontology annotations
Source: UniProt-GOA
Evidence codes: EXP inferred from experiment; ISS sequence or structural similarity

carboxysome (cellular component, GO:0031470)
- csoS1D (Carboxysome shell protein CsoS1D): located in, ISS
- cbbL2 (Ribulose bisphosphate carboxylase large chain 2): located in, EXP PMID:26581415
- cbbS2 (Ribulose bisphosphate carboxylase small subunit 2): located in, EXP PMID:26581415

carbonate dehydratase activity (molecular function, GO:0004089)
- csoS3 (Carboxysome shell carbonic anhydrase): enables, EXP PMID:20400567

ribulose-bisphosphate carboxylase activity (molecular function, GO:0016984)
- cbbL1 (Ribulose bisphosphate carboxylase large chain 1): enables, EXP PMID:18974784
- cbbL2: enables, EXP PMID:26581415
